KEGG_APOPTOSIS
Homo sapiens, MSigDB 2026.2.Hs, KEGG legacy pathways

Apoptosis. Apoptosis is a genetically controlled mechanisms of cell death involved in the regulation of tissue homeostasis. The 2 major pathways of apoptosis are the extrinsic (Fas and other TNFR superfamily members and ligands) and the intrinsic (mitochondria-associated) pathways, both of which are found in the cytoplasm. The extrinsic pathway is triggered by death receptor engagement, which initiates a signaling cascade mediated by caspase-8 activation. Caspase-8 both feeds directly into caspase-3 activation and stimulates the release of cytochrome c by the mitochondria. Caspase-3 activation leads to the degradation of cellular proteins necessary to maintain cell survival and integrity. The intrinsic pathway occurs when various apoptotic stimuli trigger the release of cytochrome c from the mitochondria (independently of caspase-8 activation). Cytochrome c interacts with Apaf-1 and caspase-9 to promote the activation of caspase-3. Recent studies point to the ER as a third subcellular compartment implicated in apoptotic execution. Alterations in Ca2+ homeostasis and accumulation of misfolded proteins in the ER cause ER stress. Prolonged ER stress can result in the activation of BAD and/or caspase-12, and execute apoptosis.

Exact source: hsa04210

Members (87):
- CAPN2 (calpain 2)
- FADD (Fas associated via death domain)
- PPP3CA (protein phosphatase 3 catalytic subunit alpha)
- NTRK1 (neurotrophic receptor tyrosine kinase 1)
- XIAP (X-linked inhibitor of apoptosis)
- IKBKB (inhibitor of nuclear factor kappa B kinase subunit beta)
- AKT2 (AKT serine/threonine kinase 2)
- PRKAR1B (protein kinase cAMP-dependent type I regulatory subunit beta)
- PIK3CA (phosphatidylinositol-4,5-bisphosphate 3-kinase catalytic subunit alpha)
- TP53 (tumor protein p53)
- PIK3R3 (phosphoinositide-3-kinase regulatory subunit 3)
- PPP3R1 (protein phosphatase 3 regulatory subunit B, alpha)
- CSF2RB (colony stimulating factor 2 receptor subunit beta)
- IKBKG (inhibitor of nuclear factor kappa B kinase regulatory subunit gamma)
- AIFM1 (apoptosis inducing factor mitochondria associated 1)
- IRAK4 (interleukin 1 receptor associated kinase 4)
- CASP3 (caspase 3)
- PPP3R2 (protein phosphatase 3 regulatory subunit B, beta)
- BAX (BCL2 associated X, apoptosis regulator)
- MAP3K14 (mitogen-activated protein kinase kinase kinase 14)
- PIK3CB (phosphatidylinositol-4,5-bisphosphate 3-kinase catalytic subunit beta)
- BCL2L1 (BCL2 like 1)
- AKT3 (AKT serine/threonine kinase 3)
- PIK3R5 (phosphoinositide-3-kinase regulatory subunit 5)
- BID (BH3 interacting domain death agonist)
- IL1B (interleukin 1 beta)
- ATM (ATM serine/threonine kinase)
- PIK3R1 (phosphoinositide-3-kinase regulatory subunit 1)
- BCL2 (BCL2 apoptosis regulator)
- DFFA (DNA fragmentation factor subunit alpha)
- CYCS (cytochrome c, somatic)
- PRKACA (protein kinase cAMP-activated catalytic subunit alpha)
- MYD88 (MYD88 innate immune signal transduction adaptor)
- TNFRSF10D (TNF receptor superfamily member 10d)
- IL3 (interleukin 3)
- IL3RA (interleukin 3 receptor subunit alpha)
- APAF1 (apoptotic peptidase activating factor 1)
- PRKAR2B (protein kinase cAMP-dependent type II regulatory subunit beta)
- PRKACG (protein kinase cAMP-activated catalytic subunit gamma)
- IL1A (interleukin 1 alpha)
- PRKAR2A (protein kinase cAMP-dependent type II regulatory subunit alpha)
- IL1RAP (interleukin 1 receptor accessory protein)
- NFKBIA (NFKB inhibitor alpha)
- CHP1 (calcineurin like EF-hand protein 1)
- PIK3CD (phosphatidylinositol-4,5-bisphosphate 3-kinase catalytic subunit delta)
- TNF (tumor necrosis factor)
- TNFRSF10C (TNF receptor superfamily member 10c)
- CFLAR (CASP8 and FADD like apoptosis regulator)
- TNFRSF10A (TNF receptor superfamily member 10a)
- ENDOG (endonuclease G)
- CASP6 (caspase 6)
- EXOG (exo/endonuclease G)
- CASP7 (caspase 7)
- TNFRSF10B (TNF receptor superfamily member 10b)
- CHP2 (calcineurin like EF-hand protein 2)
- BIRC3 (baculoviral IAP repeat containing 3)
- RIPK1 (receptor interacting serine/threonine kinase 1)
- IRAK3 (interleukin 1 receptor associated kinase 3)
- PIK3R2 (phosphoinositide-3-kinase regulatory subunit 2)
- TNFRSF1A (TNF receptor superfamily member 1A)
- DFFB (DNA fragmentation factor subunit beta)
- BAD (BCL2 associated agonist of cell death)
- NFKB1 (nuclear factor kappa B subunit 1)
- IRAK1 (interleukin 1 receptor associated kinase 1)
- FAS (Fas cell surface death receptor)
- PPP3CB (protein phosphatase 3 catalytic subunit beta)
- CASP10 (caspase 10)
- IL1R1 (interleukin 1 receptor type 1)
- TRADD (TNFRSF1A associated via death domain)
- AKT1 (AKT serine/threonine kinase 1)
- IRAK2 (interleukin 1 receptor associated kinase 2)
- CHUK (component of inhibitor of nuclear factor kappa B kinase complex)
- TRAF2 (TNF receptor associated factor 2)
- NGF (nerve growth factor)
- PPP3CC (protein phosphatase 3 catalytic subunit gamma)
- FASLG (Fas ligand)
- PIK3CG (phosphatidylinositol-4,5-bisphosphate 3-kinase catalytic subunit gamma)
- ENDOD1 (endonuclease domain containing 1)
- PRKAR1A (protein kinase cAMP-dependent type I regulatory subunit alpha)
- TNFSF10 (TNF superfamily member 10)
- PRKX (protein kinase cAMP-dependent X-linked catalytic subunit)
- CASP9 (caspase 9)
- CASP8 (caspase 8)
- BIRC2 (baculoviral IAP repeat containing 2)
- PRKACB (protein kinase cAMP-activated catalytic subunit beta)
- CAPN1 (calpain 1)
- RELA (RELA proto-oncogene, NF-kB subunit)
